Organism: Homo sapiens
Source: Enrichr library Rummagene transcription factors
Set type: gene sets mined from supplementary tables of open-access papers
Resource: https://rummagene.com/

Genes (151):
GRAMD1A, P4HA2, CHD2, WIPF1, SLC16A14, CHST2, RBBP6, GPR18, RPL13A, MSL2, RPL4, AGAP3, BANK1, CCNJ, EEF2, GBP2, RCAN1, CXCL2, IGFBP4, MYLIP, STIM2, BMP2K, WT1, AKAP13, CEP68,
DPYD, CCDC81, MCAM, KCTD12, P2RY14, SLC35E3, ERGIC3, ATP2C1, IRAG1, PPP1R16B, PCGF5, RGL1, VPREB1, GPR155, CXXC5, HS3ST3B1, STARD4, PRICKLE1, MAF, FHL1, HIPK1, COL27A1, KBTBD11, TRIM38, CCN2,
ATF3, ESAM, CHD4, SLC43A3, SHB, SATB1, SH2D1A, RTL6, VASH2, MTHFD2L, STT3B, EIF4B, LEPROTL1, LAT2, SLC35E1, TMCC3, DNAH1, PCDH17, EEF1B2, SLC25A14, JARID2, CXCL3, SLC6A6, CABLES1, DPYSL2,
GTF2F1, CCNH, CLEC12B, CELSR1, PHB2, PSD3, MED26, SPTBN1, STAP1, SMTN, CYB5R2, ECM1, SOX13, CCND3, BAG1, RPL13, CHST12, SPTY2D1, IFI44, FUT7, CD84, FNBP1, HEY2, RPS9, CD2,
SALL4, PPP3CC, PTK2B, RORA, GNA15, PTTG1IP, ADAMTS9, PTK2, IGF1R, ETV6, PSMD10, SKI, CBLB, PRDX1, LGMN, STAT4, ALDH7A1, KATNB1, CAMK2D, RPL3, RIN3, GBP3, TSEN34, ARHGEF10, CXCL1,
ATP9A, NFIL3, TMEM181, SAMSN1, MEF2C, PTP4A2, UPF1, GBP1, TCL1A, KHDRBS3, NXN, ITGA6, MME, PRKCQ, MBOAT7, MFNG, ITM2A, DENND3, EIF3D, GYG1, UPF3B, NOP53, GABBR1, RPL6, FNDC3A,
PTPRD

Set: PMC5482637-oncotarget-08-36040-s002.xlsx-Table S5-Table S5 Candidates Of GATA3 Related Genes In Breast Cancer GATA3
Study: PMC5482637
